# saga-type complex

Organism: Homo sapiens
Source: Harmonizome dataset GO Cellular Component Annotations
Set type: cellular component
Association: gene-cellular component associations from curated gene annotations
Measurement: association by literature curation

A histone acetyltransferase complex that acetylates nucleosomal H3 and H2B and is required for the expression of a subset of Pol II-transcribed genes. The budding yeast complex includes the acetyltransferase Gcn5p, several proteins of the Spt and Ada families, and several TBP-associate proteins (TAFs); analogous complexes in other species have analogous compositions, and usually contain homologs of the yeast proteins. (Gene Ontology, GO_0070461)

Genes (29):
ATXN7L3, ENY2, HCFC1, KAT2A, KAT2B, SAP130, SGF29, SUPT20H, SUPT20HL2, SUPT3H, SUPT7L, TADA1, TADA2A, TADA2B, TADA3, TAF10, TAF12, TAF2, TAF4, TAF5, TAF5L, TAF6, TAF6L, TAF7, TAF9,
TAF9B, TRRAP, USP22, USP51

Link: http://amigo.geneontology.org/amigo/term/GO:0070461
